Organism: Canis lupus familiaris
Source: Gene Ontology annotations
Aspect: molecular function
Evidence codes: IBA biological aspect of ancestor; IEA electronic annotation

Genes annotated directly (3):
- ASPNAT: enables, IEA; IBA
- NAT8: enables, IEA; IBA
- NAT14: enables, IEA; IBA

Genes annotated directly: enables, IEA (10):
ESCO1, NAT9, RENBP, NAT10, SMARCE1, SAT1, AANAT, NAA11, GNPNAT1, SATL1

Further genes annotated to more specific terms (35):
A0A8I3NIK5, A0A8I3PPJ5, A0A8I3QNW7, ATAT1, ATF2, BLOC1S1, BRPF1, BRPF3, CLOCK, CREBBP, EP300, ESCO2, GTF2B, GTF3C4, HAT1, HGSNAT, ING3, KAT14, KAT2A, KAT2B, KAT5, KAT6A, KAT6B, KAT7, KAT8,
MCM3AP, NAA20, NAA30, NAA40, NAA50, NAA60, NCOA1, NCOA3, TAF1, TAF10

GO term: N-acetyltransferase activity
Catalysis of the transfer of an acetyl group to a nitrogen atom on the acceptor molecule.
Identifier: GO:0008080
Parent terms: is a acetyltransferase activity
Child terms with annotated genes: aralkylamine N-acetyltransferase activity (1); arylamine N-acetyltransferase activity (1); diamine N-acetyltransferase activity (2); glucosamine 6-phosphate N-acetyltransferase activity (1); heparan-alpha-glucosaminide N-acetyltransferase activity (1); protein N-acetyltransferase activity (39); tRNA cytidine N4-acetyltransferase activity (1); mRNA cytidine N-acetyltransferase activity (1); 18S rRNA cytidine N-acetyltransferase activity (1)
